Sertoli Cells
Homo sapiens, Enrichr library PanglaoDB Augmented 2021

Set type: marker genes of a cell type
Resource: https://panglaodb.se/

Genes (158):
VWA1 FMOD SEMA3B TM4SF1 HSD17B3 NHERF2 RASL12 HSD17B1 SERPINA5 NTN4 MSI1 TSPAN9 MAFB AQP1 BOK WFDC2 RARRES2 EPAS1 GBA2 WNT6 CRYAB CST9 ITGB5 INHA SOD3
ARHGEF17 LRP1 C1QTNF1 FZD4 GPX3 WT1 SYNPO GSN F10 CHRD CDC42EP1 BCAM MRO DAB2IP PFKFB3 NF2 AMHR2 C3 NR1H2 PRLR PARVA PPP1R3C GPRC5C BGN GATA4
CST3 SHBG AR FAM20C S100A16 CLU AGT PTH1R KITLG COL16A1 CLDN11 HTRA1 CD46 OCLN C1S FSHR PTPN21 HSPB6 HSPG2 ABCG8 LAMB2 SDC4 RHBDF1 PLSCR4 ABLIM3
AARD DOCK6 IL17RC C1QTNF5 SHC2 CD55 GAMT HSPBAP1 PLPP3 ADCY6 EPHX1 HSPB8 BCAR3 LMOD1 INHBB TF NOTCH2 MEIG1 RXRB RBP4 CDC42EP4 HES5 EGFR SEMA5B LYNX1
DHH FAS FAM114A1 SLCO2A1 NECTIN2 OLFML3 SERPING1 PRND GATA6 LURAP1L CFB COL18A1 DES OBSL1 SOX9 ARHGEF10L TMEM184A AMOTL2 GDNF IGF2 YAP1 GATA1 ERBB2 SERPINB9 ACOX2
CTSA TIMP3 COL6A1 CXCL12 SELENBP1 ANKRD7 FKBP9 STAR IGFBP5 KIF1C SLC2A10 PADI2 TNS2 MAOB FASLG SCX SEC16B STIM1 LAMA5 SERPINA3 NXF3 DIAPH2 TBX3 EPS8 PHF7
VASN MATN2 TNS1 AMH SLC16A3 PXDC1 C1R ANGPTL4
